Set: Micronuclei, Chromosome-Defective
Species: Homo sapiens
Database: Harmonizome dataset HuGE Navigator Gene-Phenotype Associations
Set type: phenotype
Association: gene-phenotype associations by automated GWAS curation
Measurement: genetic association by text-mining

Genes (40):
MPO, BRCA2, RFC1, MTHFR, GSTM1, AHR, XPC, TP53, CYP1A1, ALDH2, APEX1, OGG1, GSTP1, XPA, EPHX1, CYP2E1, MGMT, ATM, XRCC1, BLMH, BRCA1, GSTT1, CYP2C19, TYMS, NAT1,
XRCC3, XRCC6, FOLH1, PARP1, ERCC5, NQO1, ERCC4, XRCC2, AS3MT, MTR, ERCC2, NBN, ERCC1, MTRR, ADH5
